# transcription by RNA polymerase III

Organism: Saccharomyces cerevisiae S288C
Source: Gene Ontology annotations
Aspect: biological process
Evidence codes: IBA biological aspect of ancestor; IDA direct assay; IEA electronic annotation; IGI genetic interaction; IMP mutant phenotype; IPI physical interaction

The synthesis of RNA from a DNA template by RNA polymerase III, originating at an RNAP III promoter.

Genes annotated directly (29):
- RET1 (DNA-directed RNA polymerase III core subunit RET1): involved in, IDA PMID:16362040
- TFC7 (transcription factor TFIIIC subunit TFC7): involved in, IDA PMID:2183033; IDA PMID:3633923; IDA PMID:8464480; IDA PMID:9584160; 1 more
- RPC53 (DNA-directed RNA polymerase III subunit C53): involved in, IDA PMID:16362040; IEA
- RPO31 (DNA-directed RNA polymerase III core subunit RPO31): involved in, IDA PMID:16362040
- SPT15 (TATA-binding protein): involved in, IDA PMID:1458536
- TFC8 (transcription factor TFIIIC subunit TFC8): involved in, IGI with TFC1 PMID:10567530; IGI with SPT15 PMID:10567530; IGI with BDP1 PMID:10567530; IMP PMID:10567530; 3 more
- RPC10 (DNA-directed RNA polymerase core subunit RPC10): involved in, IGI with TFC3 PMID:10531351; IMP PMID:10531351; IDA PMID:16362040
- RPC31 (DNA-directed RNA polymerase III subunit C31): involved in, IDA PMID:16362040; IEA
- RPB8 (DNA-directed RNA polymerase core subunit RPB8): involved in, IPI with RPO31 PMID:11486042; IDA PMID:16362040; IGI with RPO31 PMID:9927738
- RPB5 (DNA-directed RNA polymerase core subunit RPB5): involved in, IDA PMID:16362040; IMP PMID:17179178; IEA
- GTR1 (Rag GTPase GTR1): involved in, IMP PMID:15937128; IPI with RPC19 PMID:15937128
- BRF1 (transcription factor TFIIIB subunit BRF1): involved in, IDA PMID:1458536; IBA
- BDP1 (transcription factor TFIIIB subunit BDP1): involved in, IDA PMID:1458536; IEA
- RPC25 (DNA-directed RNA polymerase III subunit RPC25): involved in, IDA PMID:16362040
- TFC6 (transcription factor TFIIIC subunit TFC6): involved in, IDA PMID:2183033; IDA PMID:3633923; IDA PMID:8464480; IDA PMID:9418847; 1 more
- DST1 (transcription elongation factor DST1): involved in, IDA PMID:18628399
- TFC4 (transcription factor TFIIIC subunit TFC4): involved in, IDA PMID:2183033; IDA PMID:3633923; IMP PMID:8264649; IDA PMID:8464480; 1 more
- RPC11 (DNA-directed RNA polymerase III core subunit RPC11): involved in, IDA PMID:16362040
- RPC19 (DNA-directed RNA polymerase core subunit RPC19): involved in, IDA PMID:16362040; IBA
- RPO26 (DNA-directed RNA polymerase core subunit RPO26): involved in, IMP PMID:12697831; IDA PMID:16362040
- RPC82 (DNA-directed RNA polymerase III subunit C82): involved in, IDA PMID:16362040
- RPC34 (DNA-directed RNA polymerase III subunit C34): involved in, IDA PMID:16362040; IEA
- TFC3 (transcription factor TFIIIC subunit TFC3): involved in, IDA PMID:2183033; IDA PMID:3633923; IDA PMID:8464480
- RPC37 (DNA-directed RNA polymerase III subunit C37): involved in, IDA PMID:16362040
- RPC17 (DNA-directed RNA polymerase III subunit RPC17): involved in, IDA PMID:16362040
- RPB10 (DNA-directed RNA polymerase core subunit RPB10): involved in, IDA PMID:16362040
- PAF1 (Paf1p): involved in, IMP PMID:31501524
- RPC40 (DNA-directed RNA polymerase core subunit RPC40): involved in, IDA PMID:16362040; IEA
- TFC1 (transcription factor TFIIIC subunit TFC1): involved in, IMP PMID:12533520; IDA PMID:3633923; IDA PMID:8464480

Complexes and other annotated entities (2):
- General transcription factor TFIIIB complex: involved in, IDA PMID:1458536
- DNA-directed RNA polymerase III complex: involved in, IDA PMID:16362040

Further genes annotated to more specific terms (6):
NHP6B, SUB1, BUD27, PZF1, NHP6A, SEN1

Identifier: GO:0006383
Synonyms: transcription from Pol III promoter; transcription from RNA polymerase III promoter
Parent terms: is a DNA-templated transcription
Child terms with annotated genes: transcription initiation at RNA polymerase III promoter (29); transcription elongation by RNA polymerase III (2); termination of RNA polymerase III transcription (18); 5S class rRNA transcription by RNA polymerase III (8); snRNA transcription by RNA polymerase III (1); tRNA transcription by RNA polymerase III (19)
